Organism: Homo sapiens
Source: ChEA3 tissue library, cervix
Content: genes co-expressed with the factor in samples of this tissue

Co-expressed genes (300):
B4GALT2, CDC34, RRP9, DDX54, NR2F6, IMPDH1, PYCR1, NOC4L, PEMT, SGTA, UBE2M, SF3A2, PTBP1, SAMD1, MAP1S, ZNF628, CDR2L, AC112497.1, CCNO, ZNF653, DNAAF5, CTU1, TMUB1, MRPL4, CPTP,
SETD1A, PEX14, U2AF2, ABCD1, MLF2, EMD, FBXL16, POMGNT2, PIERCE1, SLC25A39, ZNF777, PLPPR2, ZNF296, MIF, CHERP, DOHH, B4GALT3, CRTC2, ZIC2, DDA1, ALG3, PCGF2, PELP1, NR1H2, PPAN,
NACC1, CAMSAP3, HSPBP1, TCF3, MRPS12, ELK1, ATP5MF-PTCD1, MPV17L2, SIX2, TLX3, METTL26, C6orf136, ZNF768, MNX1, FBRSL1, RNF44, THAP4, PRR14, SLC25A22, PRMT1, ECE2, ADAMTSL5, AC006011.4, SAMD10, CARM1,
ARHGDIA, FAM222A, FAM174C, MCAT, NSMF, OTX1, AKT1S1, RTL8A, NFKBIL1, FKBP8, ORAI1, TTLL12, SRM, EMC6, SCYL1, NCLN, TUFM, CCDC137, REPIN1, POLR2E, ATN1, PFN1, TRAP1, CCDC86, NPRL3,
MRPL38, INO80E, HYAL3, CCDC124, AUP1, RAVER1, SOX18, ADM5, UBL4A, CDIP1, MRPS34, MRPL12, CBX8, RAB40C, ATP6V0C, IDH3G, ZNF579, PDXP, SOX12, FSCN1, THOP1, UBQLN4, AMH, KLF16, MEN1,
DCAF15, MBD6, RNF220, RNF126, DUSP9, UBTF, EIF3B, SCAF1, SAC3D1, MAP2K7, CDC37, ST6GALNAC4, DPH2, PIH1D1, EFNA2, SLC25A6, GORASP1, COPE, PTPN23, ACD, MED25, MAP3K10, REXO1, SF3B4, SH2B2,
FCHO1, INTS15, ZC3H18, BBLN, CNOT3, ANKRD13B, STX10, CDC42EP1, RNF187, EXOSC5, TNK1, DNAJA3, MRPL54, HOXC13, SF3A1, MAPKAPK3, FAM131C, HMG20B, ATG4D, ZYX, SRRT, TESK1, AGAP3, XAB2, PRR7,
RAB11B, MEF2B, GET3, YIPF2, MRPL28, FIZ1, SLC2A4RG, TMCC2, GADD45GIP1, CYBA, MLST8, WBP11, ZNRF2P1, ITPKA, USF2, SPACDR, RPL18, PDE6G, NMT1, FAM222B, ZNF598, WBP2, DDX41, DMTN, PRCC,
SAP25, TTC9B, NOC2L, FARSA, GRINA, UBL7, TSR3, CBX2, SPINDOC, UBE2O, RAB5C, RPP25, WBP1LP2, BARX1, PPP5C, RTN4R, UNC119, RBM42, UBQLN4P1, TAF6, C1QL1, POLD2, RP13-128O4.3, DAZAP1, AXIN1,
NUP62, POLDIP3, RPL8, NICOL1, RPUSD2, MCRIP2P1, GALR2, CHCHD6, GRIN2D, EPOP, VPS37C, RP11-80H5.5, GIT1, PRELID1, PRICKLE3, KCNQ4, SMYD5, STRA13, TMEM109, PPME1, PLK1, ENDOG, C19orf73, PFDN6, SNRNP70,
TMEM147, SDHAF1, CRIP1, MRPL34, TRABD, ZNF282, HAUS7, RAD23A, SDF2L1, ERI3, SENP3, CAPNS1, GMEB2, EXOSC4, ISL2, RANBP3, BCL2L12, GSK3A, CSNK1G2, KHSRP, QRICH1, CDK16, BORCS6, TMEM259, BTBD2,
TUSC2, SSRP1, TLE5, CCER2, HSD17B1P1, PWWP2B, PCBD1, HOXC9, DLX4, SLC10A3, SPR, RAB35, TRAF7, WDR18, ZNF787, PPAN-P2RY11, PHF23, DRD4, TAB1, HEY2, SSTR5, SMARCA4, KRTAP5-1, PA2G4, ZNF865

Transcription factor: TEAD4 (TEA domain transcription factor 4)
